# CLIC5

Organism: Homo sapiens
Source: miEAA, NPInter mature

microRNAs (32):
- hsa-miR-127-5p
- hsa-miR-1306-3p
- hsa-miR-130a-3p
- hsa-miR-130b-3p
- hsa-miR-15b-5p
- hsa-miR-196b-3p
- hsa-miR-21-3p
- hsa-miR-214-5p
- hsa-miR-218-1-3p
- hsa-miR-219a-5p
- hsa-miR-224-5p
- hsa-miR-299-3p
- hsa-miR-301a-3p
- hsa-miR-301b-3p
- hsa-miR-33a-3p
- hsa-miR-33b-3p
- hsa-miR-3666
- hsa-miR-370-3p
- hsa-miR-372-3p
- hsa-miR-424-5p
- hsa-miR-4295
- hsa-miR-433-3p
- hsa-miR-454-3p
- hsa-miR-493-5p
- hsa-miR-494-3p
- hsa-miR-495-3p
- hsa-miR-520f-3p
- hsa-miR-5688
- hsa-miR-590-3p
- hsa-miR-668-3p
- hsa-miR-7-2-3p
- hsa-miR-876-5p
